Organism: Xenopus laevis
Source: Gene Ontology annotations
Aspect: biological process
Evidence codes: IEA electronic annotation

Genes annotated directly: acts upstream of or within, IEA (11):
dhcr24.L, dhcr24.S, gba2.S, akr1d1.S, srd5a2.S, cyp24a1.L, cyp27b1.S, srd5a1.S, srd5a2.L, cyp27a1.L, cyp27b1.L

Further genes annotated to more specific terms (56):
arv1.L, arv1.S, cetp.L, cyp11a1.S, cyp17a1.L, cyp21a2.L, cyp46a1.2.L, cyp46a1.3.L, cyp46a1.L, cyp7a1.L, cyp7a1.S, dhcr7.L, dhcr7.S, ebp.L, ebp.S, ebpl.S, erlin2.L, fdft1.L, fdft1.S, fdxr.L, fdxr.S, gba1.L, hsd17b12.L, hsd17b12.S, hsd17b8.S,
hsd3b1.L, hsd3b7.L, hsd3b7.S, hsd3b7l.L, insig2.L, lbr.S, lcat.L, lipe.L, lipe.S, lss.S, mvd.L, mvk.L, nsdhl.L, nsdhl.S, osbpl3.L, osbpl3.S, osbpl6.L, osbpl6.S, pmvk.L, rdh8.S, scap.S, sdr42e1.L, sdr42e2.L, sqle.L, sqle.S,
star.L, star.S, tm7sf2.L, XB1000829.S, XB5992703.L, XB5992703.S

GO term: steroid metabolic process
The chemical reactions and pathways involving steroids, compounds with a 1,2,cyclopentanoperhydrophenanthrene nucleus.
Identifier: GO:0008202
Synonyms: steroid metabolism
Parent terms: is a lipid metabolic process
Child terms with annotated genes: steroid biosynthetic process (29); steroid catabolic process (3); bile acid metabolic process (7); C21-steroid hormone metabolic process (1); estrogen metabolic process (5); glucocorticoid metabolic process (1); sterol metabolic process (34)
